Set: PMC10352603-CTM2-13-e1335-s004.xlsx-Gene UP-GSE107764
Species: Homo sapiens
Database: Enrichr library Rummagene signatures
Study: PMC10352603, GSE107764
Set type: gene sets mined from supplementary tables of open-access papers
Resource: https://rummagene.com/

Labelled up (1003):
A2M, AATF, ABCB1, ABI2, ABL1, ABO, ABR, ACACA, ACAD11, ACOXL, ACTA2, ADAMTS5, ADARB2, ADD1, ADGRG2, ADGRG7, ADGRL1, ADH5, ADORA3, AFF2, AFF3, AGAP1, AGAP2, AGAP3, AK7,
AKAP11, AKAP8, AKAP9, AKNA, ALDH3A2, ALDH3B1, ALG5, ANKFY1, ANKHD1, ANKHD1-EIF4EBP3, ANKIB1, ANKRD11, ANKS1A, ANKS6, ANO2, ANXA6, AOPEP, AP1S2, AP2A1, AP2A2, AP3B1, AP4E1, APBA2, APBB1, APP,
ARHGAP12, ARHGAP21, ARHGAP33, ARHGAP6, ARHGEF10, ARHGEF26, ARHGEF3, ARL15, ARL5C, ARL9, ARMC3, ARSB, ARSK, ASTN2, ATAD2B, ATG12, ATG2B, ATG5, ATL1, ATN1, ATOSA, ATP8A2, ATPAF1, ATXN1, AVEN,
BAG2, BAHD1, BAIAP2, BANK1, BARD1, BAZ1A, BAZ2A, BBX, BCL11B, BCL2L11, BCOR, BHMT2, BICD1, BICDL1, BIK, BIN1, BIN3, BIVM, BLTP3B, BLVRB, BMI1, BMP2K, BMP6, BMPER, BMPR2,
BORCS5, BPHL, BRD1, BRME1, CACNA1A, CACNA1C, CACNA1H, CACNA2D4, CACNG6, CACTIN, CADM2, CARD10, CARMIL1, CASD1, CASK, CBFA2T3, CCDC122, CCDC138, CCDC157, CCDC169, CCDC178, CCDC38, CCDC82, CCDC93, CCND2,
CCNL1, CCT6A, CD38, CDC14B, CDC14C, CDC42BPB, CDC7, CDK14, CDK6, CDKL1, CEBPG, CELF2, CENPE, CEP135, CEP162, CEP57, CERT1, CFAP221, CFAP299, CFAP47, CFAP69, CFLAR, CHD8, CHIC2, CHKA,
CHRFAM7A, CHRNA7, CHST8, CHSY3, CIB1, CINP, CKM, CLASP1, CLASP2, CLBA1, CLCA4, CLCN4, CLEC12B, CLEC2D, CLEC9A, CLN5, CLN6, CLOCK, CLTRN, CMC1, CMC4, CMSS1, CMTM7, CNKSR2, CNNM4,
CNOT12, CNOT2, CNTLN, CNTN5, COG3, COG6, COL19A1, COL26A1, COL5A1, COL6A2, COMMD3-BMI1, COPZ2, CORO1C, CORO2A, COX7B2, CPD, CPLX1, CPSF6, CPT1A, CRACR2A, CRADD, CRHBP, CRTC3, CSMD1, CSNK1D,
CSNK1G3, CSPG4, CTBP1, CTNNA1, CTSB, CXCL5, CXCL6, CYP4F11, CYP4F12, CYP4F2, CYTH4, DAAM2, DAB2IP, DAD1, DCBLD2, DCHS1, DCLK1, DCUN1D4, DDX4, DEAF1, DENND1A, DENND6A, DGKD, DGKH, DHRS1,
DHRS2, DHX15, DHX29, DHX58, DIMT1, DIP2C, DIPK2B, DIXDC1, DLC1, DLEU7, DLG2, DLG4, DLGAP1, DLGAP2, DMD, DMRT1, DNAH1, DNAJC1, DNAJC11, DNAJC25, DNAJC25-GNG10, DNHD1, DOCK2, DPP10, DPP8,
DR1, DST, DTWD2, DUSP16, DUSP22, DUT, DYNC2I1, DZIP1, ECE2, EED, EEIG2, EFCAB11, EFCAB5, EFHC2, EGFL6, EGFR, EIF1AX, EIF1AY, EIF4H, ELAPOR2, ELK1, ELL, ELL2, ELMO1, ENC1,
ENOX1, EPB41L5, EPHA7, EPN2, EPS15L1, EPS8, EPSTI1, ERBIN, ERC1, ERCC6L2, ERI1, ERICH1, ERP44, ESPNL, ESYT2, ETF1, ETV6, EVA1C, EVC2, EXOC2, EXOSC7, F8, FAABTP, FAM120C, FAM135A,
FAM151B, FAM174A, FAM193A, FAM204A, FAM234B, FANCB, FAS, FASTKD4, FBL, FBLN7, FBXL13, FBXL5, FBXW11, FES, FGD1, FGD3, FGF1, FGF3, FHL2, FIP1L1, FLT1, FMN1, FN1, FNDC3A, FOXJ2,
FOXP1, FOXP4, FRAS1, FRMD4A, FRS2, FRY, FSTL4, FSTL5, FUCA2, FUNDC2, FUT9, FXYD7, GABBR2, GABPB1, GABRA2, GABRB1, GABRG1, GAD2, GALNT12, GAPVD1, GARRE1, GATAD1, GBE1, GEMIN8, GFOD1,
GGNBP2, GIT2, GLI3, GNAL, GNG7, GNL3L, GNPNAT1, GNPTAB, GPC5, GPR137C, GPR173, GPR63, GPRC5A, GRAMD1A, GRAMD2A, GRAMD2B, GRID2, GRPEL2, GSDMA, GSPT2, GXYLT1, GXYLT2, HACD3, HACD4, HAUS3,
HAUS7, HBP1, HDAC4, HDAC8, HERC2, HIF1A, HIVEP1, HLCS, HMGA2, HNRNPA0, HOMER1, HOPX, HOXC4, HPS5, HRH2, HS1BP3, HS3ST1, HS3ST3A1, HSD17B4, HSP90AB1, HSP90AB3P, HUWE1, IFFO2, IFT88, IGF2,
IGFBP5, IKZF1, IKZF3, IL17D, IL1RAPL1, INPP5A, INPP5K, INVS, IPO11, IPPK, IQGAP2, IQSEC2, IQSEC3, ISL1, ITGA6, ITGAX, IWS1, JADE3, JMY, KANK1, KATNAL2, KCNAB2, KCNC2, KCNG2, KCNK3,
KCNMB4, KCNQ1, KDM2A, KDM5D, KDM6A, KDM7A, KIF13A, KIF17, KIF5B, KLF13, KLF3, KLF7, KLHL15, KLRD1, KMT5B, KRIT1, LAMA2, LAMA5, LANCL2, LARGE1, LATS2, LCP1, LEMD2, LHFPL2, LHFPL6,
LHX2, LIMK2, LMTK2, LMX1B, LNX2, LOXL2, LPAR5, LPCAT3, LRBA, LRIG1, LRP2, LRP5, LRP6, LRRFIP1, LSP1, LSR, LTN1, LUC7L2, LYRM4, MACF1, MACROD1, MAD1L1, MAEA, MAMDC2, MANBA,
MAP2K5, MAP3K1, MAPKAP1, MAPKBP1, MARF1, MARK3, MAST1, MAST4, MBLAC2, MCM2, MCPH1, MCTP1, MDGA2, MECP2, MED1, MED14, MEF2C, MEGF11, MFSD6, MFSD8, MGST1, MICU2, MID1, MIEF1, MIEF2,
MIER1, MIMS1, MIPEP, MITF, MKX, MLC1, MLLT6, MMP15, MMS22L, MOBP, MOCS2, MORN1, MPRIP, MREG, MRPL23, MRPS31, MSH3, MSN, MSRB1, MSRB3, MTG1, MTMR6, MTUS1, MTUS2, MUC5AC,
MVB12B, MYH6, MYH7, MYO15A, MYO18A, MYO1D, MYO3A, MYO7A, MYO9B, MYOM2, MYRF, N4BP2L1, NAA50, NACC1, NAP1L1, NAV2, NBEA, NBEAL1, NCAPH, NCBP1, NCBP2, NCBP2L, NCK2, NCLN, NCOR1,
NCS1, NDEL1, NDFIP2, NDUFS4, NEK5, NEK6, NELL1, NEMP2, NEURL1B, NEURL3, NFATC1, NFKB1, NFYC, NINJ2, NLGN4X, NLGN4Y, NMU, NOA1, NOP14, NOTCH3, NOX4, NPAS2, NPAS3, NPC1, NPTX2,
NR1H4, NR4A3, NR6A1, NTN1, NTN4, NTSR1, NUP107, NUP98, NXN, OCA2, OIP5, OLR1, OPHN1, OR8U8, ORMDL3, OSBPL5, OSBPL8, OTC, OXSR1, P4HTM, PAFAH1B1, PAICS, PAM, PANX1, PARD3,
PARP8, PARP9, PAX8, PAX9, PBX3, PCBP2, PCDH17, PCDHA1, PCDHB16, PCDHGA1, PCGF3, PCNT, PDE4D, PDGFRA, PDIA3, PDK3, PEPD, PHACTR1, PHC1, PHF8, PHTF1, PI4K2B, PIGN, PIGW, PIGY,
PKN1, PLAAT3, PLBD1, PLD3, PLEKHA7, PNKD, PNPLA1, PNPLA7, POC5, POLA1, POLR1B, POLR1D, PORCN, POU3F2, PPA2, PPAT, PPEF1, PPFIA1, PPIL4, PPL, PPP1R13L, PPP2R5C, PPP3CA, PPP6R3, PRB1,
PRB2, PRB3, PRB4, PRDM15, PRDM16, PRDM8, PRELID3A, PRH1, PRH2, PRKCG, PRORP, PRPF39, PSD3, PSMB9, PSMD11, PSMD13, PSMD6, PSMD8, PSMG1, PTCH1, PTEN, PTMA, PTPDC1, PTPN1, PTPN22,
PTPN4, PTPRM, PTPRN2, PXDC1, QSOX2, QTGAL, RAB21, RAB28, RAB33B, RAB39B, RAB3C, RAB7A, RAB9A, RABGGTA, RAD17, RAD50, RAI1, RALBP1, RALGAPA1, RALGPS1, RAP1B, RAP1BL, RAPGEF6, RASA3, RASGEF1A,
RASGEF1B, RASGRP1, RBFOX2, RBM10, RBM14, RBM14-RBM4, RBM33, RBM48, RBMS3, RBPJ, RC3H2, RCBTB2, RCHY1, RELCH, RELT, REPS2, RERG, RFTN1, RFX1, RFX4, RFXAP, RGS12, RGS3, RHOT1, RIBC1,
RIMS3, RMDN3, RNF149, RNF166, RNF180, RNF220, RNF31, RNF6, RNLS, RNMT, ROBO1, ROBO2, ROCK1, RORA, RPGR, RPH3AL, RPS6KA3, RPTOR, RRAGB, RREB1, RSBN1, RSU1, RUBCN, RUBCNL, RWDD3,
RXRB, RYK, RYR1, SARM1, SARS2, SATB1, SATB2, SBF1, SCAI, SCFD2, SCLY, SCML2, SCRIB, SCUBE1, SELENOK, SELENOO, SELENOT, SEMA4D, SEMA6D, SEPSECS, SERINC5, SESN3, SETD1A, SETD1B, SFMBT2,
SGCB, SH3BGRL2, SH3RF3, SHANK2, SHC2, SHC4, SHROOM2, SHROOM4, SIDT1, SIK2, SIN3B, SIPA1L3, SIRT2, SKIC3, SKIDA1, SLC12A6, SLC20A1, SLC25A13, SLC25A24, SLC25A51, SLC25A52, SLC31A1, SLC35A3, SLC35A5, SLC35E3,
SLC35F5, SLC38A9, SLC39A8, SLC39A9, SLC43A1, SLC43A2, SLC44A1, SLC46A3, SLC67A2, SLC9A7, SLC9B1, SLC9B2, SLCO4A1, SLF1, SMAD3, SMAD6, SMAD9, SMAP2, SMC1A, SMG6, SMIM12, SMTNL2, SNRK, SNRPN, SNURF,
SNX14, SNX18, SORBS1, SP100, SPACA6, SPART, SPATA18, SPIN4, SPPL2A, SPRED1, SPRY4, SRPK2, SSBP2, STAT1, STEAP1, STEAP1B, STEAP2, STEAP3, STIM1, STK4, STPG2, STX1B, STX8, STYK1, SUPT20H,
SVIL, SYN3, SYNE2, SYNRG, SYPL1, SYT9, SYTL5, TAF4, TAFA2, TAFA5, TAOK1, TAOK3, TAPBP, TAPT1, TASOR, TBC1D2, TBC1D4, TBC1D7, TBC1D9, TBCD, TBK1, TBL1X, TBL1Y, TBX15, TCEA2,
TCIRG1, TCP11, TDRP, TECR, TESMIN, TEX10, TGFBRAP1, TICRR, TLCD4, TLR8, TMBIM4, TMCO4, TMED5, TMEM108, TMEM131, TMEM135, TMEM168, TMEM45A, TMEM87B, TMLHE, TMOD3, TMPRSS12, TNFSF11, TOLLIP, TOP2B,
TP73, TPCN2, TPH2, TPO, TRAF3, TRIM14, TRIM59, TRIO, TRIP12, TRRAP, TSGA10, TSHZ3, TSPAN4, TSPAN5, TSPAN9, TTBK2, TTL, TUT4, TXNDC5, UACA, UBA3, UBA6, UBE2D3, UBE2F, UBL3,
UBR1, UBR3, UNC50, UNC5A, UNC5D, UPF1, USP45, USP46, USP48, USP9X, UTRN, UXS1, VANGL1, VCAN, VIPR2, VOPP1, VRK2, VSTM2A, VSTM2B, VWA8, WAC, WARS1, WDFY1, WDFY2, WDR1,
WDR20, WDR33, WIPF2, WIZ, WNK2, WNK3, XK, XKR6, XPO7, XRCC6, YAF2, YTHDC1, ZAP70, ZBTB20, ZBTB25, ZBTB34, ZBTB46, ZC3H3, ZC3H4, ZC3H6, ZC3H8, ZC3HAV1, ZCCHC4, ZDHHC17, ZDHHC3,
ZFP14, ZFX, ZNF117, ZNF18, ZNF267, ZNF277, ZNF286A, ZNF286B, ZNF367, ZNF382, ZNF420, ZNF438, ZNF451, ZNF490, ZNF507, ZNF512, ZNF512B, ZNF595, ZNF608, ZNF708, ZNF716, ZNF718, ZNF726, ZNF728, ZNF732,
ZNF90, ZSWIM6, ZSWIM7
